GO term: isoleucine transmembrane transport
Species: Pseudomonas aeruginosa PAO1
Database: Gene Ontology annotations
Description: The directed movement of isoleucine across a membrane by means of some agent such as a transporter or a pore.
Identifier: GO:1903714
Parent terms: is a amino acid transmembrane transport; is a isoleucine transport; is a carboxylic acid transmembrane transport
Child terms with annotated genes: L-isoleucine import across plasma membrane (5)
Aspect: biological process
Evidence codes: IEA electronic annotation

Genes annotated directly (2):
- braF (ABC transporter ATP-binding protein): involved in, IEA
- PA4910 (ABC transporter ATP-binding protein): involved in, IEA

Further genes annotated to more specific terms (3):
- braC (branched-chain amino acid ABC transporter substrate-binding protein BraC)
- braD (branched-chain amino acid ABC transporter permease BraD)
- PA4912 (branched-chain amino acid ABC transporter)
